ILK (integrin linked kinase)
Homo sapiens, KEA3, PhosphoSitePlus 2021 library

Content: substrates from PhosphoSitePlus

Substrates (6):
AKT1 MYL12B NACA PPP1R14A PPP1R14B PPP1R14C
